Organism: Homo sapiens
Source: KEA3, prePPI library
Content: binding partners predicted by PrePPI

Interacting proteins (158):
ABL1, ABL2, ADCY1, ADCY10, ADCY2, ADCY3, ADCY4, ADCY5, ADCY6, ADCY7, ADCY8, ADCY9, ADNP, ADORA2B, AGAP1, AIPL1, AKT1, ANKS4B, APC, APOE, APP, ATM, ATP7A, AURKA, BLK,
BMPR2, BMX, BRCA1, CAMK2A, CAMK2B, CAMKK2, CCNB1, CDH1, CDK1, CDK13, CDK14, CDK2, CDKN1A, CHUK, CIT, COBL, CSNK1E, CSNK2A1, DAPK1, DAPK2, DHRS2, DYRK1B, EGFR, EP300, EPHX1,
ESR1, FGR, FLT1, FOS, FRK, FYN, GABBR1, GNAL, GNAS, GRB2, GRK2, GRK5, GRM2, GRM4, GRM8, GSK3B, GUCA1B, GUCA2A, GUCY1A1, GUCY1A2, GUCY1B1, GUCY1B2, GUCY2D, GUCY2F, HCK,
HDAC6, HTR1D, HTR2C, IKBKB, IRAK1, ISX, ITK, JAK3, KALRN, KDM6B, KSR1, LCK, LIMK1, LIMK2, LYN, MAP2K1, MAP3K10, MAP3K11, MAP3K21, MAP3K7, MAP4K1, MAPK1, MAPK15, MAPKAPK5, MARK2,
MAST3, MATK, MST1R, MYLK, NEK8, NEK9, NHERF4, NOS3, NPPA, NPPB, NPPC, NPR1, NPR2, NTRK1, NTRK2, OPRM1, OXSR1, PAICS, PDE11A, PDE1B, PDE5A, PDPK1, PDPK2P, PDZK1, PEBP1,
PHKG2, PKN1, PLK1, PLS3, PRKAB1, PRKCA, PRKCD, PRKCE, PRKCZ, PRKD1, PTK2B, RB1, RBL1, RORA, RPS6KA1, RPS6KB1, SFN, SGK2, SGK3, SRC, STAT1, STAT3, SYK, TGFBR1, TRIB1,
TRIB3, TRPM6, VAV1, VAV3, YES1, YWHAE, YWHAQ, YWHAZ

Kinase: GUCY2C (guanylate cyclase 2C)
